# Hypersplenism

Organism: Homo sapiens
Source: Harmonizome dataset DISEASES Text-mining Gene-Disease Association Evidence Scores 2025
Set type: disease
Association: gene-disease associations from automated text-mining of biomedical literature
Measurement: association by text-mining

Genes (161):
THPO, F2, ALB, GPT, AFP, EPO, F3, MPL, PKHD1, HBE1, CSF3, CRP, CD4, VWF, HP, SERPINC1, CHIT1, GPT2, HAMP, JAK2, CD8A, CP, ITGA2B, IFNA1, IL6,
LCOR, SLC37A4, ATP7B, TNF, CD34, BCHE, CD68, IFNG, ASXL1, IFNA2, UROS, CD2, IFNA16, IFNA14, IFNA8, IFNA10, IFNA21, IFNA7, IFNA6, IFNA5, IFNA13, IFNA4, IFNA17, ATP4A, ATP12A,
PF4, SMPD1, CR2, IL10, ALDH18A1, ADAMTS13, CD19, ACE, TGFB1, SST, CD5, SRSF2, HBB, THBD, KIT, IL1B, ITGB3, F7, PECAM1, IL2, H6PD, SELP, F8, G6PD, GP1BA,
CD1E, CD1D, CALR, CD1A, TET2, LRBA, CD1B, CD38, IL11, PF4V1, IL1A, TFRC, TNFRSF8, NAAA, PLG, FCGR3B, CD59, MME, FCGR3A, CSF2, CD1C, FIP1L1, CFTR, FBL, CD163,
PSAP, IL3, CD22, IL3RA, NPHP3, CD27, HFE, RUNX1, SERPINA1, INS, LOC102723407, NCAM1, PTPRC, IL4, TFR2, CCL18, CD207, CD7, CPB2, SPX, CD55, HJV, TLR4, BCL11A, PLAT,
RHD, ITGAM, U2AF1, B3GAT1, GATA1, EPB42, KITLG, PDGFRA, SPN, ABCB4, IL17A, MPO, HGF, ACP5, NRAS, MTOR, IL18, POLR2L, GOLM1, TMEM67, TNFSF13B, CXCL8, B2M, IFNL3, EDN1,
ABL1, EPOR, DZIP1L, PTH, CCL2, SERPINE1, ETV6, PKD2, ANPEP, SERPINF1, SETBP1
